Organism: Saccharomyces cerevisiae S288C
Source: Gene Ontology annotations
Aspect: molecular function
Evidence codes: IDA direct assay

Genes annotated directly (12):
- RPB10: contributes to, IDA PMID:18004386
- RPB11: contributes to, IDA PMID:18004386
- RPB2: contributes to, IDA PMID:18004386
- RPB3: contributes to, IDA PMID:18004386
- RPB4: contributes to, IDA PMID:18004386
- RPB5: contributes to, IDA PMID:18004386
- RPB7: contributes to, IDA PMID:18004386
- RPB8: contributes to, IDA PMID:18004386
- RPB9: contributes to, IDA PMID:18004386
- RPC10: contributes to, IDA PMID:18004386
- RPO21: contributes to, IDA PMID:18004386
- RPO26: contributes to, IDA PMID:18004386

GO term: RNA-directed RNA polymerase activity
Catalysis of the reaction: nucleoside triphosphate + RNA(n) = diphosphate + RNA(n+1); uses an RNA template, i.e. the catalysis of RNA-template-directed extension of the 3'-end of an RNA strand by one nucleotide at a time.
Identifier: GO:0003968
Synonyms: RdRP activity; RNA nucleotidyltransferase (RNA-directed) activity; RNA-dependent RNA polymerase activity; RNA-dependent RNA replicase activity; RNA-directed 5'-3' RNA polymerase activity
Parent terms: is a 5'-3' RNA polymerase activity
